Organism: Homo sapiens
Source: Rat Genome Database disease ontology annotations
Evidence codes: EXP inferred from experiment; IAGP association of genotype and phenotype

Genes annotated directly (1):
- KIF21A (kinesin family member 21A): EXP from CTD; IAGP from ClinVar; IAGP from OMIM; 4 more

Disease: congenital fibrosis of the extraocular muscles 1
A congenital fibrosis of the extraocular muscles that is characterized by bilateral blepharoptosis and ophthalmoplegia with the eyes fixed in an infraducted position about 20 to 30 degrees below the horizontal midline and that has material basis in heterozygous mutation in the KIF21A gene on chromosome 12q12.
Identifier: DOID:0081015
Synonyms: CFEOM1; congenital fibrosis of extraocular muscles 1; CONGENITAL FIBROSIS OF EXTRAOCULAR MUSCLES TYPE 1; FEOM1; KIF21A-RELATED CONDITION; KIF21A-RELATED DISORDERS
Parent terms: is a autosomal dominant disease; is a congenital fibrosis of the extraocular muscles; is a Hereditary Eye Diseases
